agammaglobulinemia 10
Danio rerio, Alliance of Genome Resources disease annotations

An agammaglobulinemia that is characterized by early-childhood onset of recurrent viral and bacterial infections affecting various organ systems, particularly the sinopulmonary system, and that has material basis in heterozygous mutation in the SPI1 gene on chromosome 11p11.

Identifier: DOID:0081142
Synonyms: agammaglobulinemia 10, autosomal dominant; agammaglobulinemia, autosomal dominant, due to SPI1 defect; AGM10
Parent terms: is a autosomal dominant disease; is a agammaglobulinemia
Evidence codes: IEA electronic annotation

Associated genes (2):
- spi1a (Spi-1 proto-oncogene a): implicated via orthology, IEA based on SPI1 (Hsa)
- spi1b (Spi-1 proto-oncogene b): implicated via orthology, IEA based on SPI1 (Hsa)
